hypochondrogenesis
Homo sapiens, Rat Genome Database disease ontology annotations

An osteochondrodysplasia that has material basis in a mutation in the COL2A1 gene which affects bone growth and results in a small body, hydrops fetalis, and abnormal ossification located in vertebral column or located in pelvis. The disease has symptom enlarged abdomen.

Identifier: DOID:0080044
Parent terms: is a monogenic disease; is a osteochondrodysplasia
Evidence codes: IAGP association of genotype and phenotype; ISS sequence or structural similarity

Genes annotated directly (1):
- COL2A1 (collagen type II alpha 1 chain): IAGP from ClinVar; IAGP from ClinVar PMID:17078022; IAGP from ClinVar PMID:28492532; 1 more
